Organism: Homo sapiens
Source: Harmonizome dataset GeneRIF Biological Term Annotations
Set type: biological term
Association: gene-biological term associations from literature-supported statements describing functions of genes
Measurement: association by literature curation

Genes (7):
NECTIN1, KLB, FGF21, GPC1, FGF2, KL, FGFR1

Gene list: fgfr1c
